# dilated cardiomyopathy 2I

Organism: Homo sapiens
Source: Rat Genome Database disease ontology annotations
Evidence codes: IAGP association of genotype and phenotype

A dilated cardiomyopathy characterized by characterized by early-onset severe congestive heart failure that has material basis in homozygous mutation in the CAP2 gene on chromosome 6p22.3.

Genes annotated directly (1):
- CAP2 (cyclase associated actin cytoskeleton regulatory protein 2): IAGP from ClinVar; IAGP from OMIM; IAGP from ClinVar PMID:25741868

Identifier: DOID:0061413
Synonyms: CMD2I; Dilated Cardiomyopathy 2I
Parent terms: is a autosomal recessive disease; is a dilated cardiomyopathy
